Organism: Caenorhabditis elegans
Source: Gene Ontology annotations
Aspect: biological process
Evidence codes: IBA biological aspect of ancestor; IEA electronic annotation

Genes annotated directly (3):
- Y66D12A.7 (Glutamyl-tRNA(Gln) amidotransferase subunit C, mitochondrial): involved in, IBA; IEA
- C39B5.6 (Glutamyl-tRNA(Gln) amidotransferase subunit B, mitochondrial): involved in, IBA; IEA
- Y41D4A.6 (Amidase domain-containing protein;Glutamyl-tRNA(Gln) amidotransferase subunit A, mitochondrial): involved in, IBA; IEA

GO term: glutaminyl-tRNAGln biosynthesis via transamidation
A tRNA aminoacylation process in which glutaminyl-tRNAGln is formed by a tRNA-dependent two-step pathway. In the first step a non-discriminating glutamyl-tRNAGlx synthetase generates the misacylated L-glutamyl-tRNAGln species, and in the second step it is amidated to the correctly charged L-glutaminyl-tRNAGln by a glutamyl-tRNAGln amidotransferase.
Identifier: GO:0070681
Parent terms: is a tRNA aminoacylation
